Set: PMC9313491-ADVS-9-2201436.nxml--GSC Receptor DE In Triculture GSC
Species: Homo sapiens
Database: Enrichr library Rummagene transcription factors
Study: PMC9313491
Set type: gene sets mined from supplementary tables of open-access papers
Resource: https://rummagene.com/

Genes (14):
CELSR1, F3, FGFR4, FPR1, IL6R, ITGA3, KDR, LDLR, LGR6, NOTCH3, PDGFRA, PLXNA2, SCARB1, VIPR1
